# Infantile Uterus

Organism: Homo sapiens
Source: Harmonizome dataset DisGeNET Gene-Disease Associations
Set type: disease
Association: gene-disease associations curated from genetic association studies
Measurement: genetic association by data aggregation from genome-wide association and other genetic association studies

Genes (43):
- FIGLA (folliculogenesis specific bHLH transcription factor)
- CLPP (caseinolytic mitochondrial matrix peptidase proteolytic subunit)
- CYB5A (cytochrome b5 type A)
- NUP107 (nucleoporin 107)
- PROKR2 (prokineticin receptor 2)
- HCCS (holocytochrome c synthase)
- SOHLH1 (spermatogenesis and oogenesis specific basic helix-loop-helix 1)
- TAC3 (tachykinin precursor 3)
- LARS2 (leucyl-tRNA synthetase 2, mitochondrial)
- COX7B (cytochrome c oxidase subunit 7B)
- B3GLCT (beta 3-glucosyltransferase)
- CYP11B1 (cytochrome P450 family 11 subfamily B member 1)
- DUSP6 (dual specificity phosphatase 6)
- DHH (desert hedgehog signaling molecule)
- DCAF17 (DDB1 and CUL4 associated factor 17)
- NSMF (NMDA receptor synaptonuclear signaling and neuronal migration factor)
- NDUFB11 (NADH:ubiquinone oxidoreductase subunit B11)
- KISS1R (KISS1 receptor)
- FGFR1 (fibroblast growth factor receptor 1)
- IRF6 (interferon regulatory factor 6)
- WDR11 (WD repeat domain 11)
- KISS1 (KiSS-1 metastasis suppressor)
- CYP17A1 (cytochrome P450 family 17 subfamily A member 1)
- CHD7 (chromodomain helicase DNA binding protein 7)
- NIN (ninein)
- FOXL2 (forkhead box L2)
- HS6ST1 (heparan sulfate 6-O-sulfotransferase 1)
- SPRY4 (sprouty RTK signaling antagonist 4)
- TACR3 (tachykinin receptor 3)
- ESR1 (estrogen receptor 1)
- STRA6 (signaling receptor and transporter of retinol STRA6)
- FGF8 (fibroblast growth factor 8)
- ERAL1 (Era like 12S mitochondrial rRNA chaperone 1)
- ANOS1 (anosmin 1)
- BMPR1B (bone morphogenetic protein receptor type 1B)
- BRD2 (bromodomain containing 2)
- GNRH1 (gonadotropin releasing hormone 1)
- GNRHR (gonadotropin releasing hormone receptor)
- PROK2 (prokineticin 2)
- FGF17 (fibroblast growth factor 17)
- MRPS22 (mitochondrial ribosomal protein S22)
- BMP15 (bone morphogenetic protein 15)
- WNT4 (Wnt family member 4)

Link: https://www.disgenet.org/browser/0/1/0/C0266399
